Organism: Homo sapiens
Source: Enrichr library Virus-Host PPI P-HIPSTer 2020
Set type: human proteins that interact, or are predicted to interact, with a virus or viral protein
Resource: http://phipster.org/

Genes (22):
- PHKG2 (phosphorylase kinase catalytic subunit gamma 2)
- STAT3 (signal transducer and activator of transcription 3)
- GRB2 (growth factor receptor bound protein 2)
- AJUBA (ajuba LIM protein)
- HSP90AA1 (heat shock protein 90 alpha family class A member 1)
- SRC (SRC proto-oncogene, non-receptor tyrosine kinase)
- YWHAQ (tyrosine 3-monooxygenase/tryptophan 5-monooxygenase activation protein theta)
- YWHAH (tyrosine 3-monooxygenase/tryptophan 5-monooxygenase activation protein eta)
- ATM (ATM serine/threonine kinase)
- YWHAB (tyrosine 3-monooxygenase/tryptophan 5-monooxygenase activation protein beta)
- STAT1 (signal transducer and activator of transcription 1)
- B2M (beta-2-microglobulin)
- BRCA1 (BRCA1 DNA repair associated)
- YWHAE (tyrosine 3-monooxygenase/tryptophan 5-monooxygenase activation protein epsilon)
- YWHAG (tyrosine 3-monooxygenase/tryptophan 5-monooxygenase activation protein gamma)
- CSNK2A1 (casein kinase 2 alpha 1)
- PXN (paxillin)
- CTNNB1 (catenin beta 1)
- SFN (stratifin)
- FN1 (fibronectin 1)
- YWHAZ (tyrosine 3-monooxygenase/tryptophan 5-monooxygenase activation protein zeta)
- BAG3 (BAG cochaperone 3)

Set: Hepatitis C virus genotype 2 NS5A protein
